lysosome
Homo sapiens, Harmonizome dataset GO Cellular Component Annotations 2025

A small lytic vacuole that has cell cycle-independent morphology and is found in most animal cells and that contains a variety of hydrolases, most of which have their maximal activities in the pH range 5-6. The contained enzymes display latency if properly isolated. About 40 different lysosomal hydrolases are known and lysosomes have a great variety of morphologies and functions. (Gene Ontology, GO_0005764)

Link: http://amigo.geneontology.org/amigo/term/GO:0005764
Set type: cellular component
Association: gene-cellular component associations from curated gene annotations
Measurement: association by literature curation

Genes (533):
RAB9B, HGSNAT, MFSD12, ATP6V0A2, LAMP2, NPC1, CHMP2A, USP6, CHMP1A, SLC46A3, BCL10, GNAI3, TMEM106B, ARL8B, CLTA, SLC38A9, SNX6, AP1M2, CD74, TMEM97, ELAPOR1, SLC2A13, HLA-DQB2, ATP10B, CRHBP,
GNA11, LMBRD1, GPC6, ARRB1, BGN, LAMP3, UBA52, SNX14, TSC1, TIAL1, MINAR2, BCAN, AHNAK, WDR45B, DAB2, HEXB, CD34, ATP6V1G1, HLA-DRA, LAMTOR4, SDC1, MEAK7, TMBIM1, PLA2G15, PGAP6,
HLA-DOB, CD63, UVRAG, RAB14, RNF13, VTI1B, SEH1L, CSPG5, NAAA, DNAJC13, IRGM, CTSD, SPG11, RAB2A, STS, SEC13, LRP2, CTSF, CTSS, VPS26A, GZMB, CLCN4, TMEM165, ANKRD27, NAT8,
SLC48A1, RRAGB, TPCN1, CHID1, STXBP2, RNF19B, SLC44A2, AP1B1, SNX1, PRICKLE1, SFTPA2, SORT1, NEU4, NAPSA, CUBN, COL6A1, RAB7A, ATP6V0B, APOB, PLEKHF1, LAPTM5, SNX2, ASAH1, SLC2A6, DPP4,
CTSG, SERPINB13, HSPG2, PRKCD, RNF152, TCIRG1, TMEM79, FFAR4, SLC39A14, MITF, ATP11C, KCNE1, SLC29A3, CTSH, SPPL2B, RRAGA, HLA-DPA1, ACP3, BLOC1S1, CHMP7, STK11IP, SLC36A1, TXNDC5, ACP2, ATP6V1C1,
PPT1, CLN3, SRGN, USP4, AP1S1, SDC4, SGSH, LAMP5, C9orf72, WDR81, RAB7B, ATP6V1H, CTSB, KERA, VPS41, ENPEP, MYL11, IFI30, ANKFY1, ARL8A, RAMP2, SLC30A2, RFFL, DCN, ATP6V1D,
MIOS, GPC2, ATP6V1C2, MCOLN3, VPS11, RHEB, ADRB2, PCYOX1, GPC4, SAR1A, MPO, RAB9A, HEXA, SDC3, TMEM175, GNPTG, VPS13A, PLD3, OCIAD2, WDR24, GALC, GLB1, OCLN, RNASET2, ATP6V0A4,
IDUA, SCARB2, TLR7, OCA2, MFHAS1, MARCHF8, PLEKHM1, GGA3, CHMP2B, TMEM25, CP, ACD, TMEM150C, CTSO, GNAI1, LITAF, GC, GM2A, TRPM2, HLA-DQA2, STARD3, IFITM2, DTX3L, UBA1, CYBRD1,
GRIN2B, HLA-DQA1, PIP4P1, EPDR1, SMPD1, VOPP1, CPQ, WDR59, HLA-DMA, IDS, ANXA6, ATP6AP2, NKG7, LAMP1, ANPEP, VAMP4, SNCA, DNAJC5, HLA-DRB5, ATP6V0D2, CLTC, GNAQ, FLOT1, EGF, MLC1,
MFSD8, ABCC10, NCAN, CXCR4, ACP4, GPR137, NPRL3, AGA, TECPR1, SPAG9, ARSK, NSF, MARCHF1, ABCB6, TM4SF5, STX7, GALNS, FNIP1, LAMTOR1, SESN2, SYT7, CFTR, MYO5A, ATP6V0C, TINAGL1,
UNC13D, GPC1, CTSC, ATP6V1F, CTSZ, SLC11A1, TFE3, VPS39, GUSB, SLC37A3, SPAAR, SIDT1, PDE1C, WDR41, HYAL3, RAB27A, FLCN, ATP6V0E2, ATP6V0A1, CTSK, MAPKAP1, PLEKHM2, GPC5, SZT2, NEU3,
ATP6V1A, HGS, ATP6V1E1, NAPG, ACE, LAMTOR5, SLC49A4, VCAN, CXCR2, AP5M1, NPC2, SLC17A5, HLA-DRB1, CHMP4C, KPTN, IRGQ, SPHK2, ADA, SPPL2C, CD164, ATXN3, CLCN6, TMEM9, NEU2, HPS1,
ANXA2, HLA-DRB3, MYO6, TMEM59, LUM, MAN2B2, PLAAT1, HLA-DMB, EGFL7, CHMP5, SLC7A14, RRAGC, MCOLN2, RAB38, OGN, CD1D, LRRC8E, BBC3, TCN2, VMA21, UNC93B1, SCARB1, HYAL2, GYG1, LAMTOR2,
PLAAT3, GDAP2, IFITM1, SPAM1, LAPTM4A, ABCD1, SLC12A4, GNLY, LAMTOR3, TYR, SIDT2, HSPA8, TOM1L1, CHMP6, GNB1, P2RX4, ATP11A, PI4K2A, LARS1, EPG5, VASN, CLCN3, ENPP1, NCSTN, TSC2,
VPS33B, MCOLN1, TMEM9B, RAB5C, PIP4P2, VPS35, ATP13A2, SDC2, SLC38A7, RDH14, TMEM192, ECE1, KLHL22, AP3B1, AP1S3, KCNK6, TRPV3, SLC66A1, AP2M1, CBLIF, TPCN2, ATRAID, LRRC8A, AP1S2, VPS4A,
UBE2Z, APP, ATP6V1B2, GPR137B, SLC15A4, DEPDC5, RAMP3, SYT12, KICS2, ABHD6, TINAG, SLC35F6, AGRN, GPC3, RICTOR, GPR155, RAB12, AP1M1, GNB4, ATP6V0E1, CSF3R, HPSE, MFSD1, CTSV, PRMT1,
HLA-DOA, PRSS16, AP1G1, FYCO1, RNF183, SLC17A9, GNS, TFEB, NAGLU, KCNQ1, RMC1, LGMN, RNASEK, HSP90AA1, ATP6AP1, HLA-F, SFTPD, ABCA2, CTSW, SPPL2A, BACE1, RNF167, SLC39A8, CSPG4, MARCHF3,
AP5B1, VLDLR, GAA, CYB561A3, TLR3, OMD, VPS16, DAGLB, CST7, GPLD1, SLC11A2, DRAM1, LYN, SLC31A2, VAMP8, ARSA, SLC15A3, LAPTM4B, TLR9, IFITM3, PLA2G4E, MTOR, CD68, MYO7A, FCMR,
PRKCSH, CLN5, TMEM63A, CHMP1B, OSTM1, TM6SF1, ATP6V0D1, ANKRD44, RB1CC1, WDR11, DEPTOR, FMOD, RPTOR, ARSG, OCIAD1, B2M, VPS18, ACAN, ZNF395, ABCB9, VPS13C, CLCN7, STX17, ITM2C, STARD3NL,
TRIM23, USP5, NPRL2, HLA-DRB4, PRELP, MAN2B1, GNB2, C1D, RRAGD, ZFYVE26, AKR1B10, ABCD4, HPS4, GPR137C, CTSA, VAMP7, GPR143, CYB561, LRRK2, SAR1B, CTSL, VPS33A, PCSK9, CLCN5, PPT2,
HPS6, GRN, LDLR, AP3D1, CALCRL, GLMP, FUCA1, DRAM2, SRC, CTNS, RPS6KC1, AP3M1, SCGB1D1, MANBA, HCK, GBA1, LNPEP, FUCA2, SLC26A11, AP5S1, UBXN6, GOPC, PIP4K2A, ABCA5, TBC1D7,
ITFG2, RNF103-CHMP3, CSF3, SLC2A8, SPNS1, KCNE2, GFAP, CHMP4B
